Set: uterus (part 2 of 2)
Species: Homo sapiens
Database: Harmonizome dataset TISSUES Text-mining Tissue Protein Expression Evidence Scores
Description: An organ of the female mammal for containing and usually for nourishing the young during development previous to birth. (BRENDA Tissue and Enzyme Source Ontology, BTO_0001424)
Set type: tissue
Association: protein-tissue associations from automated text-mining of biomedical literature
Measurement: association by text-mining

Genes, continued:
PICALM, LILRB1, SEPTIN5, TMPRSS11D, ATIC, LY6G5B, PRDM2, MYEF2, CCZ1B, CCZ1, ANKRD13A, WWOX, GADD45B, PEBP1, KDM7A, TRHDE, FKBP5, AQP2, STOML2, GPLD1, SNX2, MAOA, CSN3, MIPEP, GGA2,
WDR48, RPS2, SPRY2, AXIN2, MCU, SLC6A1, TSNAX, CCDC88A, MACROD1, PKD1, KRT32, SNHG12, TINAGL1, TOX, KLK4, ACIN1, SCNN1D, MEP1B, CASQ2, TES, PLEKHG6, PANX3, RAB31, ROBO1, KIR3DL3,
CHSY3, EP300, TCF12, PPP5C, ADSL, HMBS, IER5, UGT1A5, MTDH, LDHC, CRYGD, CD99, METTL3, ADRB1, MXRA7, DDX21, MTERF2, COG2, DIO3, TAF1B, PLIN1, PRRC2A, RGS2, NPTX1, NOVA2,
NUDCD2, SFTPD, HMGA1, TBX21, SPINT1, EIF2AK1, RNF186, TRIM62, UBXN4, FOLR3, SART1, PSCA, DNAJC9, CYP3A4, RAC2, SLC45A2, ACAP2, MMD, PAOX, DNASE1L1, THOP1, MAP4K2, CREG2, ANXA6, IL17A,
SCYL2, ACTR1A, SNX9, ISOC2, IL18BP, RHEB, PROP1, OTUB1, DHX16, PLA2G15, CHD4, PPP2CB, AQP7, SRP54, P2RY14, MECR, RPRD1B, IGBP1, MYD88, CDC16, SEMA4A, TAMALIN, CA1, SLCO1B3, S1PR3,
TESK1, SON, RPS3, DUSP3, HNRNPL, NFE2L1, DPF2, OAS2, LMX1A, KLRB1, MAZ, DAB2, SUN1, TRAF1, ZXDC, NFE2, NDUFS7, KLK11, NOP56, ATG4B, TTPA, TMTC3, OAS3, CGN, KDM3A,
CTSH, ACO1, GUK1, G0S2, NTF4, PDS5A, ATP6V0A2, TOLLIP, TIE1, UGT1A7, SRPX2, WNT1, PLSCR1, EIF3A, CELF1, CASP14, NMD3, EVC, SSTR1, IKBKE, FANCA, RHD, GNRHR2, NFE2L2, ASB11,
DIS3, NRIP1, WNT5B, HES1, TRIP6, TRIM22, ST3GAL1, DFFA, BCAP31, RNASE6, SF3A2, PDSS1, NME4, ITPR1, REEP4, UGT1A6, HINT3, UGT1A10, PIAS3, ITIH4, TRAPPC8, COL1A1, UGT2B7, MUC7, EFEMP1,
FRZB, EED, COX5A, ADH1B, ESRRB, CREM, SP8, SREBF2, SFMBT1, UGT1A4, PRSS38, REST, LIMK2, PDGFA, BDNF, GGCT, HOXB13, ENG, SLC44A5, EDN2, CHP2, FAM9A, IL6R, ARHGEF16, DEFB105B,
CLCN3, MEF2A, PCSK6, CHMP7, TSPY1, MAP3K7, NSD2, AKAP8L, SLC2A2, STRA6, PSTPIP2, KLK5, CD200, CIP2A, SHMT1, TMEM87B, UBB, PANX1, IFI16, CD1C, SLC1A1, TMEM132A, LEMD3, COPZ2, LIN9,
HMOX2, FLNB, OLFML1, HYAL1, STK3, TMCC1, TUBB4B, HHAT, CDC42SE2, ZMAT3, MAP2K6, SLC38A7, KCNH6, DCK, GCC1, SNX7, SLC12A7, PRKCD, SLC12A6, AKT3, API5, NXPH3, HPN, ANTXR2, HOXD11,
TUT7, AMOTL1, AKAP4, DHRS3, ZBTB17, FBLIM1, SBNO2, DOC2B, TRIM7, MIR186, DCAF11, USP12, USP7, NUP210, BMP8A, SUGP1, USP46, ART4, DIP2B, GPR101, PSG5, ATP5PD, OSMR, TDP2, GNG8,
IRAG2, ABCA3, RRAS, ARHGAP19, SCGB1D1, CLPTM1L, SIAH1, PELP1, NCDN, HINT2, RASSF2, SSTR5, RAB6C, ST6GALNAC2, BCCIP, DUSP6, AHSA1, HOXC11, MAGT1, CCHCR1, ZNF91, HOXB2, SPRY4, RPL22, CSDC2,
TCEAL7, AKIP1, PLA2G4B, JMJD7-PLA2G4B, ENPP2, CGRRF1, TP53AIP1, ATP5MC2, SLC52A3, AGR3, CCT6A, BHLHE41, PRDM14, TNFAIP2, TDP1, TWIST2, MUC13, SLC7A6, MAPK8IP2, ANAPC2, FRAT2, VPS50, CISD2, MYL9, DDX3X,
MCL1, THRSP, PPME1, FKBP15, KLF15, SLC7A4, KLF12, WDR82, NPNT, C8G, KRT6C, MIR95, GGTLC1, BRF1, MIR96, SLC43A2, DACT1, DEPP1, PPP2R2C, ZMYND10, MIR98, SMARCC1, HIF1AN, GHSR, AMOTL2,
RAPGEF4, ZNF350, LDOC1, ARHGEF26, RABAC1, HCST, ABCD2, DCAF6, PIGF, H1-4, MAML1, GLIS2, NID2, LY75, BBC3, GTF2H1, GIPC3, ZNF347, CMTM5, LPAR4, GNA12, CAVIN1, CALML5, RPS6KC1, TAF6,
PABPC4, DNA2, CMPK1, PPIB, CBX4, MAP2K7, ART3, MT1E, MAGEE1, NR2C2, PLPP1, PBX3, MAL, NAA10, PRKCB, SSTR4, PSMD10, GDI2, EPS8L2, SLC22A17, RASSF7, A2M, TSPAN1, ERVFRD-1, SLC39A10,
MYBL1, PEX3, TANK, EGLN1, SAE1, DDA1, MIR211, EPS8, FANCF, GNAQ, PPP1R16A, CD248, PBX2, ECHS1, MFNG, FBXO11, POLA1, ZMPSTE24, SKI, ATP5F1A, ZNF396, CLDN14, NFX1, PDCD6IP, RNASE4,
FAM162A, BCL2L2, POLE4, GGT6, DEFB126, PDZD4, GAB1, CDC42SE1, MIR10A, RETSAT, ACBD3, CDK5RAP3, PPFIBP2, SYNE2, GTPBP4, PGD, PEX10, PPP1R10P1, HSPA14, GGT5, ARRB2, GGT7, GMIP, IFNK, CLEC4C,
CTLA4, SF3B2, BIK, RAB10, PRMT2, CD160, SEMA4B, BRD7, KLRC2, CRISPLD2, PGLYRP1, LDHD, TGFBRAP1, FGD1, EPHB4, ORAI2, CA10, STMN4, TNKS2, LRRC26, H2BC11, SLITRK4, DDR1, ZMYND8, COL16A1,
MEIS2, BPIFA1, KRT80, PRSS21, MIR19A, DHRS4, ADAT2, GIPC2, NARS1, GTF2E1, ALDH7A1, TCL1A, ADAMTS3, GTF2E2, KCNA5, DEPTOR, MPP3, PTP4A3, PLCB2, ELOB, PHKG2, SDCBP2, INHBB, EPB41L4B, NSF,
CCNL1, CRELD1, MIR107, MICB, COTL1, BMF, VPS37C, POLR1C, PARD6B, CLDN6, CLIC3, RBX1, EPM2AIP1, LPXN, WDR20, KIFC1, ATP13A3, RHOA, MYOCD, ZSWIM2, PHYH, TRAPPC2, MICOS13, PRDX3, ACVR1B,
DNASE1L2, WWP2, RBMX, MORF4L2, MAD2L1P1, FUT5, ARHGEF7, JPH4, PDE4C, FOXO4, SPHK2, NTN4, SFRP5, SSTR3, ATP13A1, RPS6KA6, MVP, EFEMP2, SPRR2A, TRIM2, SLC38A2, HELZ, NEK11, TGFA, UBL7,
SORBS2, ALDOA, KCNJ10, PRIMA1, WASH7P, DEDD, NAALADL2, NCEH1, KRT38, UBE2E3, TRIO, WASHC1, CX3CL1, WNT3, PDE4B, SPAG11A, FABP5, DSCAML1, HSPH1, PAM, WASH6P, BANP, CYP2R1, HACD3, SIX1,
CSTL1, AZGP1, CRNKL1, MSRA, ROR2, CREBZF, MELK, PIWIL4, PSMB9, DEFA4, GPR78, SFTPA1, NAA50, BAG3, VEZF1, PYGO2, ADAMTS2, LILRB2, NUDCD1, RAPH1, CLDN10, RPL23A, SLC22A3, COL4A6, ENPEP,
PPP1R10, QPCT, CAPG, PLAAT1, FTSJ1, NACC1, ADCY10, SPAG11B, RAET1L, KATNAL2, PEX1, FUT7, CREB3, GRPR, BAG4, KLF13, HOXC8, EDDM3A, ANXA8L1, RAP2A, LXN, RRAS2, PAK2, BCAM, ANP32CP,
DHRS2, TAB3, MAP1LC3A, ONECUT3, CRLF2, TFPT, BCAR3, SMARCD3, MIR100, C12orf57, PCDH12, ITGAX, SERPINA3, NPRL2, ZNF7, DNPH1, LMX1B, NCOA6, TMPRSS2, PID1, ABCC5, BCL2L10, KLK15, GALNT6, NUCB1,
DCC, IL32, MADD, XRCC2, CYP24A1, SLC15A3, PIK3CB, CCDC112, SPAG1, GPR160, CSPG4, RPS23, MPEG1, HECTD1, PEG10, NCR2, TMF1, CACYBP, CHN2, RHAG, MSTN, PPL, ERF, HDGF, PEX12,
NEDD9, DEFA3, TAFAZZIN, RASSF5, ACAA1, CLIC4, PEX16, ARTN, PEX13, TFF2, RCVRN, LRIG2, SYNE1, RAPGEF3, AMIGO2, STK26, PLEKHF1, SIN3A, GTF2I, PDZD2, NHERF2, TMEM11, FBXW8, POU4F1, SPACA5,
ACSM2A, CD244, GAPDHS, CUL2, RYR1, HCAR2, PRDM5, AGA, PSG3, SLC39A6, PAF1, SUB1, ZNF516, NUPR1, ENTREP3, COPA, VEZT, MZF1, MIR22, YJU2B, KSR1, RECK, KCNJ8, TRIM47, TRAF5,
ESYT1, MTIF2, TMPRSS4, PPM1G, PRKCZ, AK5, CNOT1, SYCP3, MBD2, SLC4A4, KRT31, TCHHL1, RAB25, HAMP, ADAM10, RPL36, NUSAP1, UCK1, PSMG3, FREM1, PKN2, CNTN5, UCKL1, KRT85, MFSD1,
REXO1L1P, RPL27, EBF4, NEUROG1, OR10R2, MACC1, CDH3, LHX6, SMTNL1, EFNB2, SULT1A1, TMBIM6, PLCH2, FRAS1, GPD1, LGALS3BP, TP53INP1, IGKV3-20, KALRN, ROPN1, HOXA4, ULBP2, COL13A1, KCNH1, FAM53B,
TOX3, NPY1R, MED30, DYRK3, PLXNA3, NBPF10, KIF14, AMBP, TCERG1, VMP1, HADHB, NRN1, DCXR, MANF, EIF4A1, IRS2, ZNF521, SPRR1A, OR2Y1, ABCA12, APOBEC2, TLN1, CEP68, GLYCAM1, CSPG5,
MED23, NME3, SPART, H3-4, TMEM98, ABCB10, PEX6, BCL10, HOXB4, NUP50P1, HES6, TJP3, VANGL2, PEX2, MUC21, HIPK3, HOXD12, ST7L, HOXC13, KANK2, SERPINB5, ERAP2, EIF4H, AK3, IPMK,
ZNF764, SENP6, RPL19, EML1, SAMD8, NUP50, SAP18, PPIC, MATR3, RPL26, TNFAIP1, ARRB1, PSMD14, GRB10, ERV3-1, FCHO1, ZBTB14, RP2, VDAC2, ZC3H15, CHCHD10, GRK2, MYBBP1A, TXNDC11, GGA1,
MIF4GD, TINAG, EMILIN1, CTNNBIP1, PIP4P1, ARL17B, NBR2, COG1, PDIA6, ZBTB16, CCNT2, HLA-DPB1, COX15, RBBP6, SPATA8, FBXW5, FZD8, SLC2A6, SETDB1, ADM2, HNRNPR, TP53BP2, ACP7, ESD, ATXN10,
NOP10, GLE1, RNF26, RPL7A, IPO7, PRMT7, RGS14, RPS25, WAS, PRIM2, IL26, CAND1, SEC31A, SLCO1C1, LIN28B, PLCD1, FAAP24, CRTAC1, PEX19, LAMA3, ZBTB7A, KCNK2, KCNIP4, KLHL21, ZC3HC1,
STOM, MTRFR, IL20RB, PSPH, DNAI4, TASOR2, AARS1, NLN, SLC12A4, HMMR, SHOC2, ESPL1, ENOPH1, JRK, MAS1, PXK, SFXN3, SERPINB11, MRFAP1, PHKA2, DSPP, SGCZ, CLNS1A, NDUFS3, LLGL1,
PDCD10, IL7R, RNF144B, IGFBPL1, RPL14, KLF14, RPS16, STX1B, NADSYN1, CRYGA, PDE3A, MCPH1, FGFBP2, WDR46, SKA2, RIOK2, TIPIN, SLC25A27, HPS3, SLC71A1, APLP2, KIR2DL3, RAB40AL, MEF2D, GAK,
RAB20, TBATA, SNORA25, MEGF6, TNFSF8, SYMPK, CTIF, HUS1, MIRLET7B, TKTL1, SLC12A2, SEMA3B, DDR2, GPR19, MBOAT7, RNF167, RAB4A, HOXC4, HDAC4, CALML6, RPS29, WDR6, SERPINF1, RPL9, WDR44,
ATG4C, MOB2, SNX31, SEPTIN12, IFNW1, TFDP1, SNAPC2, CBLL1, NEXN, COL25A1, VPS25, CUL5, SRPK2, NIM1K, UBE2L3, CFAP91, VCPIP1, CAVIN3, PDCL2, AGR2, PRPF8, WASHC2C, GBP1, RC3H2, YIF1A,
NUDCD3, PYDC1, NCAPD2, AGTPBP1, NUP155, CAMLG, OGDHL, ZP4, MOAP1, RNF148, NPLOC4, COX5B, GSTM4, OR4C6, IL20RA, VPS35, RAVER2, RGPD3, TMEM200C, TMEM200A, KIF18A, TCIM, HILPDA, MBL2, TMBIM4,
TMEM54, SSH1, WWC1, PLA2G6, NDUFC2, EMILIN2, AMY1C, AMY1B, GSTK1, AMY1A, RBMY1B, SLC15A1, RPF2, SCIN, APOH, RRP1B, PLAAT2, GPR18, AQP10, TESK2, CHRNA3, ZNF146, H1-10, ANXA11, RBM28,
SURF2, ATP1B4, PEAR1, PLD1, RAB40B, EDEM1, STIP1, FCSK, MRPS7, HAL, STRADA, CAPN2, PCID2, TTLL4, GCNT4, NUP188, ACOX2, RAB11FIP4, CCL27, GAN, UBE2N, ATF6B, NAP1L4, IPO9, POLR2L,
UBQLN2, ASTN2, FCGR1A, RPL35A, NUP205, UPRT, TRAV38-2DV8, GPHRB, SNU13, DAB2IP, NEDD4, PCSK5, SLC35H1, TRAPPC2L, LAMA2, ENTR1, IDUA, CHD7, SRPRA, ACCS, FREM3, PAK4, B3GALT6, DERL1, USE1,
RBM23, CEBPE, SBK1, MMRN2, CTSZ, ALKBH7, BRWD1, ISCU, RPL28, OSBP, DIS3L, CIAO3, ATF7, TOM1L1, ATF5, ALKBH5, HOXA1, PLCXD3, ITGA10, SPTBN2, SMNDC1, PEX5, RPL37, WRNIP1, DHX15,
HECW2, ATF1, SORBS1, CPSF2, THAP12, RORC, LONP2, PLEKHA3, ATG3, ITPKA, ABCA1, MARCHF8, DCAF13, CASR, ZKSCAN4, SPRR2D, RPS17, POSTN, TNFRSF12A, MCAT, TTF1, UTP15, RNMT, STON1-GTF2A1L, EIF4A3,
PDGFRL, LPCAT4, PRR11, LAMA4, GYPE, GPHRA, CLK2, PANX2, PRPS2, NEU3, PSMC5, TNRC6A, IPO5, RAB5B, B3GALT1, PAPOLG, WDR43, PCIF1, GABARAPL2, FZD3, SLC25A16, SKA1, SPAG5, RAD23A, MIP,
PARP2, DLGAP2, MCFD2, CRYGB, RINL, FTMT, LAMC1, MARK2, TSLP, PRR5L, UBE2D4, ACVR2B, MAP2K1, TMEM74, ZCRB1, PRKAR2B, HINT1, PHF8, SNX33, NDRG2, NEURL1, CRIPT, ZFHX3, THOC7, NCKIPSD,
GCNT1, POLD4, SP2, POLR1G, PCSK7, AQP4, POU2AF1, STAT6, MIR187, MARF1, MIA3, ATG4D, METTL9, CHCHD3, RNF123, PLOD1, ORMDL1, KDELR3, STAB1, GCNT2, SNX12, SNX4, ZRANB2, YRDC, GOSR2,
GAREM1, RASA3, HSPBP1, EHD3, SUFU, FRRS1L, TAF5, MND1, CDK14, APOC3, ATP6AP2, ULBP1, BBS1, NUTF2, OGN, RBBP5, CD200R1L, ATP7B, PRR13, KLRA1P, CHST1, PLK3, MAD2L2, ZFYVE16, NUDT7,
SAP30, RPS26P6, FHOD3, KLHDC8B, CLVS1, ALKBH8, RPS24, GATA1, CGB5, HIP1, RPTN, MED10, KRT36, TUBB2A, ADNP, SELP, PTPN1, RHPN1, ZP2, OR6C2, GABPA, DOCK1, SCGB3A2, RIC8A, PLEC,
HTATSF1, PNPLA1, ZNF484, RNF139, MEGF10, GOLGB1, VPS29, FBXO17, RER1, BCO1, NOX3, CCDC57, HS1BP3, SYCP2, BTF3, RPS15, MGAT3, THEM4, SPAST, NAMPT, CYP4F8, STK11IP, ABCB7, ANKH, INTS9,
POLD3, UBE2Z, PARD6A, NPM2, RAB36, SSRP1, SLK, POLE2, KPTN, MKNK2, CD2, SRP14, PRMT3, RPL11, SYT9, SIRT6, SLC25A5, ADAMTS13, GALNT7, KCNN4, CYCS, DHPS, FNDC3A, SMARCC2, RFFL,
CA5A, CKAP4, PKD1L3, ATG4A, VTI1B, GPR148, MNT, WBP11, DNAAF10, RPL36AL, PRAG1, TPM4, FMN1, PCF11, CNBP, MYCBP2, NOX5, RAB33B, MEA1, BLMH, UGGT2, PAK5, ACOT13, GALNT2, DHCR24,
GPM6B, CBARP, MCM3AP, LYPD1, WDFY3, NFYB, LRFN1, LRPPRC, LHPP, CTAG1A, HRNR, DKK4, MUS81, USP22, ABCA7, SMG1, SEMG2, PPP2R3A, RRAGA, CEP250, FZD9, AGPAT5, NDUFB7, P4HTM, EIF2AK4,
PRKACG, DUX4L6, ABCA5, SENP1, SLC3A1, UCK2, DNAJB9, TLE5, AGPAT3, CAMK1D, CD247, RNF7, DENND2B, ZNF84, KL, CSHL1, SCGB3A1, WNT8A, ARHGEF12, TUBB, LMO7, SLC26A3, NKX2-8, WIPI1, AKT1S1,
FOXP1, OS9, OPA1, OAZ1, CUBN, NEK8, CCNE2, PAX5, HNRNPAB, DTNB, ARHGAP35, LDB1, ALAS2, TARS1, COL2A1, GUCY1B2, GUCY1A2, RPL13A, NUTM1, TDRD6, TFAP2C, LFNG, GML, ATP1B2, CTAG1B,
NIPSNAP3B, KCNK5, ATP5F1E, ANTXR1, CPD, SH3GLB1, PLCB1, EEF2K, NEK4, IRAK1, TRPM6, ECI2, OR5AC2, SLC6A2, NPY5R, CYFIP1, TIAM2, COL4A5, FES, DNASE2B, FSTL1, EYA2, SLC6A6, CSF3R, A4GALT,
REV3L, DPM1, DYNLRB1, ZNF699, ADCY4, KIR3DL1, NR1H2, KCNE1, STC2, MAPKAP1, TNFRSF17, EIF6, CHRNB1, IGKV1D-42, SLC16A1, NOL9, KARS1, AMELY, GPBAR1, NLRP4, ABI2, SLC7A3, ADCY7, ING1, TFG,
OR13F1, SELENBP1, CPXCR1, OAZ3, ZP1, FZD4, MT1F, AMELX, DYNLT3, DIO1, DLC1, AGPAT4, PRND, LPAR6, MYF5, DUSP29, ADCY5, RAET1E, CRISP3, HVCN1, AK7, CAPN5, DCBLD2, HOPX, WNT8B,
CTDSPL, RIPK2, ADCY1, EXOSC8, ADCY3, TK1, RPL39L, MIR130B, BBS2, CA5B, OR3A1, TRPM2, TPD52L1, SIX3, MIRLET7E, KREMEN1, TRPC7, SLURP1, ZSCAN12, DYRK2, CYTH3, AP1S2, NSMCE2, LYAR, PAGE4,
KCNMB1, DIAPH2, KIF20A, ST6GAL2, IL5RA, EGR2, GPR132, DIAPH1, IFITM3, MMP24, TNFAIP6, LTO1, IFI44, TRPM7, NANS, NXF5, CACNA1F, AJAP1, EP400, SLC3A2, SERPINB7, MIR181C, VPREB1, DCT, HSPA1A,
ABCC9, CHRAC1, S100A13, PSME3, GUCY2F, CHD1L, PCP4, TRPM5, S1PR2, ADCY8, MAVS, SMC4, FUCA2, TNFAIP8, DOHH, KLK13, STMN3, CLCN2, VILL, ADCY6, TARBP2, ACSL4, ISOC1, TGM6, CATSPER1,
PITPNM1, CNIH2, CD320, ADGRV1, MT4, MRGPRX2, NOM1, GNAZ, AADACL3, ORAI3, CLIC1, PIP5KL1, ACOT7, ADAMTS8, MBD5, IL25, SUDS3, CA8, CA14, SIX5, COL6A2, CEP104, LOXL2, DIO2, CYTH4,
ENGASE, PRSS12, PLAAT3, USP8, CDKN3, MCOLN1, GPC4, LAG3, CLPB, PTPRJ, SULT1A2, IRF5, NINJ1, MUC15, BBS9, SHD, PRSS8, CEBPG, MATN1, NECTIN2, CHST4, NME1, RGS4, CR2, WDR5,
CYP2C18, MRO, GUCY1A1, PDE1A, SCRIB, GALNT3, ALK, RPIA, MIRLET7D, PLEKHB1, LPGAT1, ATP6V0C, GAS1, ARAF, ALDH1A2, DCLK3, DPP6, FAM215A, LOXL1, SEMG1, STAC, CA6, ITGA8, CA7, NQO2,
STAG2, XPR1, CDR1, RTN4, HDAC10, PRLH, MAFG, ACAT1, CDR2, ARSA, SMC2, MRPL19, SHARPIN, CTF1, VBP1, PSAP, CREG1, SLC22A5, ULBP3, MMP20, ADRA1D, NTM, CCL19, MAGEA3, IRX2-DT,
PRKAA1, MSI1, GRK5, SF3A1, HOXB6, CDK2AP1, PRM2, SLC7A7, CXCL6, ACP2, LBP, KLK14, PGM5, LAMA1, OPLAH, C2CD4B, AP2B1, PDE1C, MANBA, GUCY1B1, TGM3, SHC2, YWHAG, PRPS1, RPS6KB2,
TEAD1, HACL2, KLHL27, ATP5PF, SLC50A1, NOXO1, ARSD, SPAG7, ZC3H12D, ZNF154, ASPSCR1, OSGEP, CEP85, SLC7A9, DNAJC5, SAA4, DDX52, MTNR1B, LAMB1, INTS1, TCEAL4, RCOR1, RND1, CAPN10, ADGRE1,
ARHGAP24, PIAS2, PAX4, DLD, NAB2, RBMS1, SLC2A4, PPARGC1B, ACTA2, STYK1, ADAM12, GANAB, RPS9, ADAM19, UST, RASSF10, CALCB, AMOT, MBOAT4, KRTAP1-3, HTRA3, NUMBL, NRG3, ZNF436, SHKBP1,
CA13, HERC6, PTBP2, RHOD, FUCA1, KRTAP1-1, CDK16, ARSL, SERPINB13, ERI1, SOX8, KCNAB2, SMARCAD1, ZNFX1, ALCAM, PDGFC, ATP8B1, BHLHE22, GRHPR, ARHGEF11, NCBP1, PRUNE1, ITGA7, PLA2G4C, SPINK5,
TBXA2R, MED1, ECM2, CFP, RNASE3, CFAP74, FRS3, CD2AP, DVL1, CDC26, FCGR3A, NKX6-1, PPAT, ATG2B, PC, JAK3, CCL25, GREM2, AMPH, DHX30, SEPSECS, TSN, ADGRL1, CEACAM8, CMTM4,
SOX18, NOP2, RAD21, CCDC33, CLPX, GYG1, CGB7, KMT2E, NR1H3, CLCA4, CLINT1, SPHKAP, CERS3, KCNIP2, POC5, NEDD8, EDF1, MT1B, CIDEB, SMCO4, FRMD6, ANKRD28, TAF1C, DNAJA3, IVNS1ABP,
SPOCK2, TECR, PRKAR2A, RPP21, FGG, AKR1B10, KLHL4, ARFRP1, CLDN8, RBL2, CTSW, GLTP, CEP170, CNOT6L, PTGFRN, HCCAT5, SLCO1A2, EML2, HYAL4, RNF152, ALYREF, SCARA3, CYP11B1, BMAL2, PKD1P6,
PRMT6, CCR4, DNAJB6, ACADM, SMAD9, TRIP13, EGR3, LRRC32, BRD8, RGS5, ARNT2, GEN1, RABEP1, VPS37A, GDF5, TXNDC17, NCSTN, VPS26B, VAV2, SMYD3, NFIL3, ID3, TARS2, PDCD2L, NOP58,
G3BP1, SLC34A1, GALNT17, NCALD, IL12RB1, CES1, CHUK, DPP9, BACE1, ROS1, NAA25, TIGAR, ACSL1, BTBD1, RFPL1, SLC25A28, CSTF1, PHAX, VAMP4, CCT5, CEP41, LILRA3, ACADVL, CCKBR, CNOT4,
RPLP2, VPS72, SCN3B, NOP16, POU4F3, SRSF11, NLRP3, TRAF6, GJD4, PITRM1, CLTC, ATAD5, EIF4E2, TOMM5, PARP6, ZSCAN26, TYRP1, FHOD1, YAP1, WNT6, CTBP2, VDAC3, RASEF, LMTK1, YIPF5,
LMCD1, EFNB1, ATG7, ENTPD5, PRPF3, MTAP, RAP1GAP2, LCAT, NUDT16, FGF13, ZNF263, SNRPA1, EIF3E, POU1F1, PIN1, ASTE1, PRSS23, RPLP1, SARS1, PPM1M, CHD2, RPAP3, H1-6, SLC38A6, TJP2,
BCS1L, MAPK7, CERS1, FZD7, PCYT1A, PGC, ADAM15, MAP3K15, WNT7B, VAMP8, TYRO3, RNF4, MED24, UBL3, SH2D3C, HLA-DQB1, MAFB, ZBTB8A, OSGIN1, CCT6B, RNF126, LRFN3, AUP1, GLRXP3, SLC28A2,
TNFRSF14, MUL1, FZR1, RBM17, PRB2, BTBD2, PSMA7, NIBAN1, SAG, CYB5R3, LY6E, HMX2, PLXNA1, YKT6, PLPP3, EEFSEC, TMEM45A, SEC61A1, PSMA1, TADA2A, TNFRSF6B, TERF2IP, SNHG29, TAC3, FBXL5,
KDELR2, TNXA, SVIP, TNXB, MMP28, CCNDBP1, PSMB10, WASF3, FKBP1A, DCTD, GARS1, FBXO5, NAGPA, POLR2I, MAN2A1, NAV3, PUS3, PUS10, ALS2CL, CRYBB2, PITX1, UPP1, AGFG1, MIR210, AK2,
GRIA2, HGS, WIPI2, HPCA, UGT2B15, PSMD4, GRINA, KRTDAP, ITPR3, DRAP1, PALS1, HIPK2, CDKN2B, SLC9A6, APH1A, TRIM6-TRIM34, SLC22A6, STAU2, TRIM34, SIKE1, FCGRT, NUBP1, TACC1, ARHGAP15, KRT33A,
TPTE2, COCH, ARL2, SERPIND1, ZFYVE1, CAPS, EHBP1, PPA2, UBQLN1, RAB2A, CAPZA1, OAZ2, DNAJC17, PIR, QSOX2, BARD1, MYO9B, IL22, KRT83, ARPP21, RPL38, GSTM3, ZNF830, CMPK2, ATG12,
SLC2A11, USP21, TYROBP, GLMP, DDX20, CDH6, RAB11B, DNAH1, PSPHP1, IFT54, PPM1B, WWTR1, DTX3L, SLC30A6, KPNA1, SNAPC1, RFX3, FBXL7, ARFGAP3, BMPR1B, EIF3G, DPPA5, B4GALNT2, DDX24, HPS5,
SF3B3, ASPM, GHRHR, TCP10L, GREM1, HSD17B3, CYP2J2, THRB, TRIT1, PINX1, CENPU, CDH10, CLEC3A, SUGT1, BOC, NAT10, PTP4A1, FAM107B, HECA, CAMK1, LYPLA2, SF1, GALNT12, PIF1, RAB27A,
GANC, CAMK2B, RHOT2, MYCL, HAX1, KRIT1, XPO7, PSEN1, PPARGC1A, PRKACA, TUBB2B, CSTB, SEC63, PNLIP, HMGCS1, MTTP, CASP4, RNASEH2B, SLC22A23, TRIM29, FAM170A, ARHGAP12, DSEL, SUN5, KCTD1,
FAM20B, AKAP9, RPA3, VPS18, CARD14, CYP11A1, GREB1, RASD1, GCH1, PTBP3, SUMF1, KLHL31, DDX1, HIVEP2, SOD1, BMP8B, SYTL1, AJUBA, GDF11, NAT14, DUOXA2, TET3, FDPS, ADAM9, TXNL4B,
PKP2, GPR55, SCYL1, CRADD, SNX18, VPS26A, GRK6, PLAG1, MCEE, AKR7A2, SPAG17, ISCA2, GOLM1, PLEKHM3, CLN3, ANKRD27, RPL4, ALG12, DYNLT1, KANSL3, PTPRZ1, MIR363, EFTUD2, SLC35F4, BCKDHA,
APOL6, PCSK9, GADD45G, STXBP3, HOXB1, FLOT2, ELF3, FOXRED1, TIAM1, ARHGAP5, UGT2B11, MCOLN2, THRAP3, LAMA5, RPS28, VIPR1, CPEB2, UCN3, ABCB11, NABP2, SURF4, TSC22D3, TRIM68, SLC22A1, OTUB2,
ARL5A, NPHS1, VEGFD, CMTM2, GTPBP2, UBP1, MARCHF2, ATRAID, ZNF300, DBP, RAD52, SUPT4H1, CCDC85B, DCD, CRB1, SEC24A, TNFRSF8, SNAP23, SOX1, PPM1H, GALK1, CAMSAP1, HIF3A, NBPF1, CLEC2B,
NPR2, SLC26A8, BST1, UBR1, SLC25A17, PSMC3IP, CMTM6, SLC25A3, TCOF1, LMLN, ABCF1, SEMA4D, FANCC, MED6, CRB3, TARDBP, SOX15, HUWE1, NSUN2, TREM2, SIX4, HELLS, DNAJC7, GTPBP1, CHST2,
GTF2H4, PLAA, ASAP3, ARID5B, CRB2, SRI, S100A12, HSPB6, KPNA4, SLC35F3, GPR15, LGI3, UNC5B, POLM, SNF8, DEFB103B, EIF2B1, LCMT1, CTDSP2, TIMM8A, YES1, F11R, CDCA4, CAB39L, EIF4G2,
EPHX1, NT5C3A, SPATA21, ABCB6, PARD6G, FREM2, AAK1, DMPK, CLDN12, AGPAT2, CHMP4C, NTRK2, CDC42BPA, ATXN3, THADA, ARFGAP2, PRLHR, CFD, CLCA1, PTPRN2, LPIN3, FOXC1, RNF115, NF2, USP2,
HTR1F, CHCHD7, RBMY1J, CASQ1, MOV10, OGDH, RGPD1, SCG2, EXTL3, GSTO2, SETD2, OSBPL9, EXPH5, GNAO1, CHPF2, SLCO5A1, NAALAD2, TERF2
